Disease: Charcot-Marie-Tooth disease type X
Species: Homo sapiens
Database: Rat Genome Database disease ontology annotations
Description: A Charcot-Marie-Tooth disease that has material basis in X-linked inheritance of a point mutation in the connexin-32 gene.
Identifier: DOID:0050542
Synonyms: Charcot-Marie-Tooth neuropathy X; Charcot-Marie-Tooth, X-linked
Parent terms: is a Charcot-Marie-Tooth disease
Child terms with annotated genes: Charcot-Marie-Tooth disease X-linked dominant 6 (1); Charcot-Marie-Tooth disease X-linked dominant 1 (3); Charcot-Marie-Tooth disease X-linked recessive 5 (1); Charcot-Marie-Tooth disease X-linked recessive 4 (1)
Evidence codes: IAGP association of genotype and phenotype

Genes annotated directly (4):
- AIFM1 (apoptosis inducing factor mitochondria associated 1): IAGP from ClinVar PMID:25640679; IAGP from ClinVar PMID:28492532
- DRP2 (dystrophin related protein 2): IAGP from ClinVar PMID:25741868
- GJB1 (gap junction protein beta 1): IAGP from ClinVar PMID:10071100; IAGP from ClinVar PMID:10093067; IAGP from ClinVar PMID:10207904; 60 more
- PRPS1 (phosphoribosyl pyrophosphate synthetase 1): IAGP from ClinVar PMID:16199547; IAGP from ClinVar PMID:17576681; IAGP from ClinVar PMID:17701896; 7 more

Further genes annotated to more specific terms (2):
SBF1 PDK3
